Factor: cec-3 (Chromo domain-containing protein cec-3)
Species: Caenorhabditis elegans
Database: GTRD 18.06
Method: at least one ChIP-seq meta-cluster of the factor in the promoter, -1000 to +100 bp from the transcription start site

Bound genes (243):
K09G1.1, ZK666.13, ttr-56, F25F2.3, hhat-1, Y95D11A.4, Y51A2D.30, unc-16, gsp-4, Y102A11A.15, mir-52, C07A12.13, F58G1.12, B0365.10, F56E3.6, BE0003N10.4, C01A2.2, ZC412.14, Y47D7A.13, F38A1.6, Y95B8A.6, 21ur-10651, C04F12.7, C15A11.2, Y54G2A.58,
Y38H8A.1, ndx-2, W05E10.9, C27H5.2, rpl-30, vab-3, Y37A1B.336, ZC190.4, Y51A2D.35, 21ur-4559, rpi-2, mdmh-35, T24B8.22, Y37A1B.330, zmp-2, pab-1, bet-2, miz-1, bath-44, T21H3.6, asp-12, B0454.12, vps-50, T21H3.8, fbxa-220,
Y71A12B.10, ZC123.10, skr-18, 21ur-15225, T12D8.10, ZK185.4, T10A3.3, F49C5.7, ptr-16, F09E10.6, tag-294, grk-1, W02G9.t1, T21H3.5, T10D4.14, T05A10.8, Y116A8C.466, 21ur-5404, str-13, F16B4.7, M04G7.1, set-16, cey-3, sup-37, Y37A1B.337,
21ur-70, T24C12.4, eri-6, F22E12.10, F13D11.14, oac-25, unc-89, T06D8.2, Y51A2B.4, C54H2.10, gst-38, rpn-5, atfs-1, guk-1, Y37A1B.332, eat-6, Y105E8A.49, 21ur-13357, Y66A7A.4, BE10.5, 21ur-7254, K07C5.10, cest-27, BE10.3, F08D12.2,
thn-2, hsp-3, 21ur-13952, 21ur-1452, T04C10.7, C16A3.6, Y18H1A.15, col-167, pqe-1, Y69H2.22, mrg-1, sls-1.9, Y75B8A.57, cyn-13, fbxb-106, mcm-2, Y51H7C.28, Y38F2AR.16, srw-82, asp-5, Y71F9AL.12, Y66H1A.8, 21ur-13831, Y60A3A.34, 21ur-14806,
21ur-4091, phy-4, F19B6.3, F54D5.17, Y75B8A.50, ZC190.14, F54D5.19, fpn-1.2, Y46H3A.4, 21ur-13507, gst-43, 21ur-4490, dap-1, Y65B4BL.9, sydn-1, R10F2.7, Y60A3A.33, F11C1.1, str-33, T24B8.10, F19G12.12, prx-13, Y57A10A.29, F19D8.2, 21ur-13390,
rbm-3.2, ada-2, T03F6.4, pbs-1, T23G4.126, Y51A2D.36, dgk-4, C24H12.13, mir-8187, pygl-1, C39F7.6, F02D10.10, chtb-3, 21ur-7240, Y53F4B.1, eakr-4, Y40B1B.10, rrn-3.1, F54D12.2, nprt-1, T10B5.4, 21ur-6297, F53A3.7, ech-5, F01D5.8,
VW02B12L.t2, Y71H2AM.14, epn-1, C34E10.10, rrn-2.1, sup-6, Y37A1B.331, K07C5.18, R03H10.2, F28F9.3, nrde-3, K07C5.17, F45B8.8, T06A4.3, spr-5, B0454.23, 21ur-13456, T10A3.4, C04A11.t1, srj-12, srh-18, 21ur-3295, C18H7.15, F19C6.9, T22F3.t4,
sec-61.B, hif-1, Y105E8B.14, Y66D12A.21, F58G1.11, rrn-4.8, cul-3, rars-2, F54F11.4, Y105E8A.47, adbp-1, trap-3, C47B2.2, K02E11.6, vps-16, jmjd-2, polh-1, Y13C8A.3, K10G6.6, C34F11.11, phdh-1, T04C10.8, fbxb-97, R31.2, ZK228.11,
F46H5.10, F13D11.11, F37H8.5, pab-2, fbxa-99, F11C1.7, srw-74, mrps-17, slc-17.6, Y51A2D.37, F45B8.20, cey-4, sls-1.5, rmh-1, serp-1.1, clec-166, otpl-1, F31C3.15
